Set: Eye-retinal Ganglion Cell
Species: Homo sapiens
Database: Enrichr library Tabula Sapiens
Set type: marker genes of a cell type
Resource: https://tabula-sapiens-portal.ds.czbiohub.org/

Genes (100):
SERF2, UQCRB, CKM, MT-CO1, RPL36, RPL26, CRYAB, RPL30, GAPDH, ACTA1, SLC25A4, RPL41, RPL21, ANKRD1, RPS14, RPS15A, NDUFB1, TPM2, TNNI2, ACTC1, MT-CYB, RPL37A, RPS4X, RPL32, EIF1,
RPL38, COX7A1, MYL11, COX5B, RPS27, RPS25, RPL13A, COX7C, RPS6, MT-ATP6, RPL37, CMYA5, MYL1, MT-ND2, RPS13, RPS28, RPLP2, RPL14, MT-ND1, RPL15, RPS24, RPS2, KLHL41, RPS8, YBX3,
ATP5MC2, SELENOW, RPL12, COXFA4, ATP5ME, COX17, TPT1, COX6C, RPL9, RPL39, RPS11, TCAP, RPS3A, MT-ND4, CALM1, MT-ND3, RPS23, UBA52, COX6A2, YBX1, TRDN, MB, DES, UQCR11, RPL6,
RPS20, RPS16, MT-CO2, TNNC2, RPS18, COX7B, RPL19, ATP5F1E, RPL18A, TPM1, ENO3, RPL35A, S100A6, RPLP1, RPL11, FTH1, RPS15, RPL35, EEF1A1, MT-CO3, RPS29, RPL8, RPL29, TNNT3, RPL34
